# NIPA1

Organism: Homo sapiens
Source: miEAA, miRTarBase mature

microRNAs (61):
hsa-miR-106a-5p, hsa-miR-106b-5p, hsa-miR-130a-3p, hsa-miR-130b-3p, hsa-miR-1468-3p, hsa-miR-149-5p, hsa-miR-17-5p, hsa-miR-192-5p, hsa-miR-19a-3p, hsa-miR-19b-3p, hsa-miR-20a-5p, hsa-miR-20b-5p, hsa-miR-215-5p, hsa-miR-24-3p, hsa-miR-301a-3p, hsa-miR-301b-3p, hsa-miR-3182, hsa-miR-3606-3p, hsa-miR-3609, hsa-miR-3666, hsa-miR-3686, hsa-miR-4284, hsa-miR-4292, hsa-miR-4295, hsa-miR-4308,
hsa-miR-4314, hsa-miR-454-3p, hsa-miR-4652-3p, hsa-miR-4743-3p, hsa-miR-4796-3p, hsa-miR-513a-3p, hsa-miR-513c-3p, hsa-miR-5193, hsa-miR-5196-3p, hsa-miR-519a-3p, hsa-miR-519b-3p, hsa-miR-519c-3p, hsa-miR-519d-3p, hsa-miR-526b-3p, hsa-miR-548ah-5p, hsa-miR-548aj-5p, hsa-miR-548aw, hsa-miR-548f-5p, hsa-miR-548g-5p, hsa-miR-548x-5p, hsa-miR-660-3p, hsa-miR-6749-3p, hsa-miR-6776-5p, hsa-miR-6791-5p, hsa-miR-6795-3p,
hsa-miR-6826-3p, hsa-miR-6845-3p, hsa-miR-6847-3p, hsa-miR-6861-5p, hsa-miR-6887-3p, hsa-miR-7113-3p, hsa-miR-8084, hsa-miR-877-3p, hsa-miR-9-5p, hsa-miR-93-5p, hsa-miR-96-5p
